# MP_ABNORMAL_ERYTHROCYTE_CLEARANCE

Organism: Mus musculus
Source: MSigDB 2026.2.Mm, Mammalian Phenotype Ontology

any anomaly in the selective elimination of aging erythrocytes from the body by autoregulatory mechanisms, often expressed as half-life

Members (12):
- Prkg1 (protein kinase, cGMP-dependent, type I)
- Slc11a2 (solute carrier family 11 (proton-coupled divalent metal ion transporters), member 2)
- Ank1 (ankyrin 1, erythroid)
- Foxp3 (forkhead box P3)
- Nmnat3 (nicotinamide nucleotide adenylyltransferase 3)
- Prkag1 (protein kinase, AMP-activated, gamma 1 non-catalytic subunit)
- Cd24a (CD24a antigen)
- Pklr (pyruvate kinase liver and red blood cell)
- Spta1 (spectrin alpha, erythrocytic 1)
- Ncoa6 (nuclear receptor coactivator 6)
- Fbxo7 (F-box protein 7)
- Sptb (spectrin beta, erythrocytic)

Exact source: MP:0010034
